Highly expressed in Beta cell
Rattus norvegicus, miEAA, Cellular miRNAome Highly expressed mature

microRNAs (8):
- rno-miR-27a-3p
- rno-miR-7b
- rno-miR-148a-3p
- rno-miR-192-5p
- rno-miR-127-3p
- rno-miR-375-3p
- rno-let-7f-5p
- rno-let-7c-5p
